Organism: Homo sapiens
Source: Human Reference Atlas ASCT+B tables
Organ: thymus
References: https://doi.org/10.1126/science.aay3224; https://doi.org/10.3389/fimmu.2019.00447; https://doi.org/10.1038/nature03886

Gene markers (10):
PIM2, TIGIT, CARD16, S100A4, IL32, CTLA4, PMAIP1, GBP2, BATF, FOXP3

Protein markers (3):
- CD4+
- FOXP3+
- helios+

Cell type: regulatory T cells, thymus
Located in: medulla of thymus
